Gene list: GMDS
Species: Homo sapiens
Database: Harmonizome dataset Pathway Commons Protein-Protein Interactions
Description: GDP-mannose 4,6-dehydratase. GDP-mannose 4,6-dehydratase (GMD; EC 4.2.1.47) catalyzes the conversion of GDP-mannose to GDP-4-keto-6-deoxymannose, the first step in the synthesis of GDP-fucose from GDP-mannose, using NADP+ as a cofactor. The second and third steps of the pathway are catalyzed by a single enzyme, GDP-keto-6-deoxymannose 3,5-epimerase, 4-reductase, designated FX in humans (MIM 137020).[supplied by OMIM, Aug 2009] (NCBI Entrez Gene Database, 2762)
Link: http://www.ncbi.nlm.nih.gov/gene/2762
Set type: interacting protein
Association: protein-protein associations from low-throughput or high-throughput protein-protein interaction data
Measurement: association by data aggregation

Genes (367):
RPS14, TUBA4A, MAP1LC3A, EIF5A, RPS20, HNRNPK, PRKDC, ALDH1B1, KHDRBS1, KRT5, EEF2, MAP1A, SDHA, MOV10, MARS1, HSPA5, ERH, PPIA, RPL3, TXN, ACTB, PRDX6, CCT4, S100A9, NME1,
MATR3, TNKS, KEAP1, RUVBL2, SLC25A6, MCM3, ZCCHC8, SPTBN1, GABARAPL2, HSPA9, TUBA1C, GSTP1, PDCD6, OAT, MAP7D1, SAMHD1, ZNF638, RPS17, HNRNPL, HNRNPH2, RPL31, FOXK2, KRT9, PRPF6, TRIM28,
TUFM, SRSF10, TATDN1, YLPM1, KRT13, HNRNPCL1, SRRT, GABARAP, TIAL1, PRDX1, DGAT2L7P, ENO2, HSPA1B, KRT2, DENND3, RCBTB1, DNAJC10, HSPA8, DHX8, TECR, SLC25A3, UBA52, KRT14, CCT5, SSBP1,
SAFB2, TARDBP, CLINT1, SMARCC2, SNRPD1, RPL18, ATP5F1B, EEF1A2, MAP1S, DARS1, HSPA4L, DHX15, DNAJA1, DYNC1H1, CCT2, RASSF1, RBMXL2, CSNK2A1, RPS2, PTMA, HNF4A, AGO1, MAT2A, PCMT1, ATG3,
PPP1CC, MTHFD1L, SRSF2, HNRNPU, RPL18A, STRBP, RBM22, APOBEC3B, MTAP, DLD, KYAT3, TRIM41, DHX9, IQCB1, PRPF39, ATIC, HSPA1L, SRSF1, HNRNPAB, SLC25A5, DDX20, RASSF5, RBM15B, NEK1, DAZAP1,
RBM3, PRDX2, RPLP0, RPS8, PRDX3, AHCY, PCNA, ILF3, EWSR1, ZNF326, MAP1B, VIM, RPLP1, HSP90AB1, PRKCI, HSPA4, RPLP2, KRT1, NIPSNAP1, HNRNPF, FYCO1, CIZ1, NSMAF, TRIM21, PEF1,
BUB3, GAPDH, HSPA6, BAG4, EIF5A2, CKB, TIMM50, UBE2L3, SNRPE, SUMO2, DDX5, ATG4A, DDX3X, AIFM1, MIF, HADHA, NUCLEOLIN, PDIA6, RBBP6, NCOA5, TCP1, RRP1, RCC2, RPL4, YAE1,
BLVRB, CAD, HNRNPC, H2BC21, FLG2, TUBB, GRWD1, CCT6A, TNRC6B, NFKB1, TRAP1, SFPQ, HSPB1, EXOSC2, LTV1, KPNA2, RTCB, SAFB, MSH6, AGO2, FASN, KLHL12, PLOD3, RPL14, CLTC,
RNPS1, DDX1, PKM, KRT10, RPS9, IRS4, ACTBL2, HNRNPH3, PURA, RPL5, KHSRP, SQSTM1, SPTAN1, SRSF4, STK4, HNRNPA1, GMPS, RPS13, CTPS1, CSNK2A2, TRA2A, SRRM2, RBM14, MRPS22, CYP2C8,
GART, SF3A1, SF3B3, PHGDH, NUP214, HNRNPUL2, HNRNPUL1, PSMB5, HNRNPH1, COPB1, CFL1, GRB2, XRN2, BAG3, HNRNPR, COXFA4, PTBP1, TAF15, STK3, MRPS11, F8, TPR, RBM12B, ATG7, ALDH3A2,
MYCBP2, UBC, FUS, ATP5F1A, SNRPC, TUBB2A, AGO3, CCT8, SRSF3, SRSF7, DNAJC7, RPS16, GFAP, DLAT, SNRPD3, MCCC2, NIPSNAP2, DSP, SEC24B, SET, AMPD1, ATP1A1, MYC, HSPH1, TFG,
RPL11, MDH2, ATG4B, HNRNPM, KRT75, C18orf32, TIA1, PLOD1, CLTCL1, KRT24, EEF1A1, HADHB, SEC23A, TUBB1, DDX17, POFUT2, CTH, RPL38, HSPA7, RPL6, HNRNPD, DAP3, NONO, TUBB4B, SSR4,
RPS3, BEND5, MAP4, HNRNPA0, HNRNPDL, PDXK, SRP9, PRPF38B, IQGAP2, NAP1L1, RPL13, HACD3, NPM1, RUVBL1, RPL21, KRT27, MYO1B, PPA1, RBMX, LRRC47, SYNCRIP, CCT7, SNRNP200, ILF2, PABPC1,
IGF2BP1, EFTUD2, SEC61A1, FOXK1, MTHFD1, RPL8, TAF1, MRPS14, DOCK7, THOC6, TUBA3C, ACTA2, LGALS3BP, MAX, C1QBP, TMEM160, RPS4X, CSTB, HSP90AB2P, EEF1G, CAPN2, SERBP1, CPSF6, ELAVL1, HSP90AA1,
SRSF9, PDCD6IP, RAP1GDS1, PRKAR2A, NSFL1C, HNRNPA2B1, HNRNPA3, SRPX, FLNC, SLC25A13, SNRPG, EPRS1, CHTOP, IQSEC1, RBM15, KRT71, ALB
